EFCAB13 (Homo sapiens): relations recorded in MSigDB transcription factor motif sets

EFCAB13 has its expression controlled by SP1; SREBF1; TCF3.